Organism: Homo sapiens
Source: Rat Genome Database disease ontology annotations
Evidence codes: IAGP association of genotype and phenotype

Genes annotated directly (1):
- PLXND1 (plexin D1): IAGP from ClinVar; IAGP from OMIM; IAGP from ClinVar PMID:25741868; 1 more

Disease: Congenital Heart Defects, Multiple Types, 9
A disease characterized by common arterial trunk (truncus arteriosus communis) in most patients, associated with other cardiac defects, including tetralogy of Fallot, interrupted aortic arch, right aortic arch, ventricular hypoplasia, and hypoplastic left heart, as well as other vascular and valvular anomalies. Caused by homozygous or compound heterozygous mutation in the PLXND1 gene on chromosome 3q22.
Identifier: DOID:9006145
Synonyms: CHTD9; PLXND1-RELATED CONDITION
Parent terms: is a Congenital Heart Defects, Multiple Types
